Set: GOBP_INTERLEUKIN_19_MEDIATED_SIGNALING_PATHWAY
Species: Mus musculus
Database: MSigDB 2026.2.Mm, GO biological process
Description: interleukin-19-mediated signaling pathway
Exact source: GO:0140854

Members (5):
- Il20rb (interleukin 20 receptor beta)
- Jak1 (Janus kinase 1)
- Il20ra (interleukin 20 receptor, alpha)
- Il19 (interleukin 19)
- Stat3 (signal transducer and activator of transcription 3)
